Disease: complex cortical dysplasia with other brain malformations 10
Species: Caenorhabditis elegans
Database: Alliance of Genome Resources disease annotations
Description: A complex cortical dysplasia with other brain malformations characterized by severely impaired global development associated with abnormalities on brain imaging, including lissencephaly, cortical dysplasia, subcortical heterotopia, and paucity of white matter that has material basis in homozygous or compound heterozygous mutation in the APC2 gene on chromosome 19p13.
Identifier: DOID:0061143
Synonyms: CDCBM10
Parent terms: is a autosomal recessive disease; is a complex cortical dysplasia with other brain malformations
Evidence codes: IEA electronic annotation

Associated genes (1):
- apr-1 (Adenomatous polyposis coli protein;Adenomatous polyposis coli protein-related protein 1): implicated via orthology, IEA based on APC2 (Hsa)
